Organism: Sus scrofa
Source: Gene Ontology annotations
Aspect: biological process
Evidence codes: IEA electronic annotation

Genes annotated directly (2):
- SPHK1 (sphingosine kinase 1): involved in, IEA
- CALHM2 (calcium homeostasis modulator family member 2): involved in, IEA

Further genes annotated to more specific terms (6):
- CST7 (cystatin F)
- NR1D1 (nuclear receptor subfamily 1 group D member 1)
- STAP1 (signal transducing adaptor family member 1)
- TAFA3 (TAFA chemokine like family member 3)
- TREM2 (triggering receptor expressed on myeloid cells 2)
- TTBK1 (tau tubulin kinase 1)

GO term: regulation of microglial cell activation
Any process that modulates the frequency, rate or extent of microglial cell activation.
Identifier: GO:1903978
Parent terms: is a regulation of macrophage activation; is a regulation of neuroinflammatory response
Regulates: regulates microglial cell activation
Child terms with annotated genes: negative regulation of microglial cell activation (3); positive regulation of microglial cell activation (4)
